# Generalized Absence Seizures

Organism: Homo sapiens
Source: DisGeNET, all sources
Class: Disease or Syndrome

Score 0.3 or more (101):
- ABAT (4-aminobutyrate aminotransferase)
- ACAT1 (acetyl-CoA acetyltransferase 1)
- ACHE (acetylcholinesterase (Yt blood group))
- ADCYAP1 (adenylate cyclase activating polypeptide 1)
- ADORA2A (adenosine A2a receptor)
- ADRA1B (adrenoceptor alpha 1B)
- AGT (angiotensinogen)
- ALAD (aminolevulinate dehydratase)
- ALPL (alkaline phosphatase, biomineralization associated)
- APEX1 (apurinic/apyrimidinic endodeoxyribonuclease 1)
- APOE (apolipoprotein E)
- ATP7A (ATPase copper transporting alpha)
- BCHE (butyrylcholinesterase)
- BDNF (brain derived neurotrophic factor)
- CAT (catalase)
- CCK (cholecystokinin)
- CHAT (choline O-acetyltransferase)
- CHRM1 (cholinergic receptor muscarinic 1)
- CHRNA3 (cholinergic receptor nicotinic alpha 3 subunit)
- CHRNA4 (cholinergic receptor nicotinic alpha 4 subunit)
- CHRNA5 (cholinergic receptor nicotinic alpha 5 subunit)
- CHRNA7 (cholinergic receptor nicotinic alpha 7 subunit)
- CHRNB4 (cholinergic receptor nicotinic beta 4 subunit)
- CLU (clusterin)
- ABCC2 (ATP binding cassette subfamily C member 2)
- CNR1 (cannabinoid receptor 1)
- CRH (corticotropin releasing hormone)
- CYP11A1 (cytochrome P450 family 11 subfamily A member 1)
- DRD1 (dopamine receptor D1)
- DRD2 (dopamine receptor D2)
- DRD3 (dopamine receptor D3)
- FAAH (fatty acid amide hydrolase)
- FGF2 (fibroblast growth factor 2)
- FOXG1 (forkhead box G1)
- FOS (Fos proto-oncogene, AP-1 transcription factor subunit)
- GABRA5 (gamma-aminobutyric acid type A receptor subunit alpha5)
- GAD2 (glutamate decarboxylase 2)
- GAMT (guanidinoacetate N-methyltransferase)
- GNB3 (G protein subunit beta 3)
- GRIK1 (glutamate ionotropic receptor kainate type subunit 1)
- HTR1A (5-hydroxytryptamine receptor 1A)
- HTR1B (5-hydroxytryptamine receptor 1B)
- IDH2 (isocitrate dehydrogenase (NADP(+)) 2)
- IFNB1 (interferon beta 1)
- IL1B (interleukin 1 beta)
- IL6 (interleukin 6)
- IMPA1 (inositol monophosphatase 1)
- INS (insulin)
- KCNA2 (potassium voltage-gated channel subfamily A member 2)
- KCNJ11 (potassium inwardly rectifying channel subfamily J member 11)
- KCNQ2 (potassium voltage-gated channel subfamily Q member 2)
- LEP (leptin)
- LETM1 (leucine zipper and EF-hand containing transmembrane protein 1)
- MECP2 (methyl-CpG binding protein 2)
- MT3 (metallothionein 3)
- NGF (nerve growth factor)
- NGFR (nerve growth factor receptor)
- NOS1 (nitric oxide synthase 1)
- NOS2 (nitric oxide synthase 2)
- NPY (neuropeptide Y)
- OPRK1 (opioid receptor kappa 1)
- OPRM1 (opioid receptor mu 1)
- OXT (oxytocin/neurophysin I prepropeptide)
- PAM (peptidylglycine alpha-amidating monooxygenase)
- PDYN (prodynorphin)
- POLG (DNA polymerase gamma, catalytic subunit)
- POMC (proopiomelanocortin)
- PRKCD (protein kinase C delta)
- PTGS2 (prostaglandin-endoperoxide synthase 2)
- PVALB (parvalbumin)
- REST (RE1 silencing transcription factor)
- SLC1A1 (solute carrier family 1 member 1)
- SLC2A1 (solute carrier family 2 member 1)
- SLC6A1 (solute carrier family 6 member 1)
- SLC6A2 (solute carrier family 6 member 2)
- SLC8A1 (solute carrier family 8 member A1)
- SLC8A3 (solute carrier family 8 member A3)
- SOD2 (superoxide dismutase 2)
- SST (somatostatin)
- SSTR2 (somatostatin receptor 2)
- CDKL5 (cyclin dependent kinase like 5)
- SYN2 (synapsin II)
- TBCD (tubulin folding cofactor D)
- TCF4 (transcription factor 4)
- TRH (thyrotropin releasing hormone)
- TSC1 (TSC complex subunit 1)
- TSC2 (TSC complex subunit 2)
- SLC30A1 (solute carrier family 30 member 1)
- MPDZ (multiple PDZ domain crumbs cell polarity complex component)
- NRP2 (neuropilin 2)
- SIGMAR1 (sigma receptor chaperone 1)
- PNKP (polynucleotide kinase 3'-phosphatase)
- GHRL (ghrelin and obestatin prepropeptide)
- RBFOX1 (RNA binding fox-1 homolog 1)
- CNNM2 (cyclin and CBS domain divalent metal cation transport mediator 2)
- PLPPR1 (phospholipid phosphatase related 1)
- SLC17A7 (solute carrier family 17 member 7)
- SLC12A5 (solute carrier family 12 member 5)
- MIB1 (MIB E3 ubiquitin protein ligase 1)
- PIGM (phosphatidylinositol glycan anchor biosynthesis class M)
- HCN1 (hyperpolarization activated cyclic nucleotide gated potassium channel 1)

Score 0.1 to 0.3 (1):
- ABCB1 (ATP binding cassette subfamily B member 1)

UMLS: C4505436
